GO term: endoplasmic reticulum unfolded protein response
Species: Candida parapsilosis CDC317
Database: Gene Ontology annotations
Description: The series of molecular signals generated as a consequence of the presence of unfolded proteins in the endoplasmic reticulum (ER) or other ER-related stress; results in changes in the regulation of transcription and translation.
Identifier: GO:0030968
Synonyms: ER unfolded protein response; erUPR
Parent terms: is a response to endoplasmic reticulum stress; is a intracellular signal transduction; part of cellular response to unfolded protein
Child terms with annotated genes: IRE1-mediated unfolded protein response (2)
Aspect: biological process
Evidence codes: IEA electronic annotation; IMP mutant phenotype

Genes annotated directly (4):
- CPAR2_703550 (ribosome dissociation factor GTPase): acts upstream of or within, IEA
- CPAR2_802540 (ribosome dissociation factor): acts upstream of or within, IEA
- HAC1 (transcription factor): acts upstream of or within, IMP PMID:30404939
- SKI2 (SKI complex RNA helicase subunit): acts upstream of or within, IEA

Further genes annotated to more specific terms (2):
- IRE1 (bifunctional endoribonuclease/protein kinase)
- KAR2 (Hsp70 family ATPase)
